Organism: Homo sapiens
Source: miEAA, NPInter mature

microRNAs (7):
- hsa-miR-548g-3p
- hsa-miR-524-3p
- hsa-miR-656-3p
- hsa-miR-2054
- hsa-miR-140-3p
- hsa-miR-495-3p
- hsa-miR-520d-3p

microRNA set: FAM105A
